maintenance of Golgi location
Canis lupus familiaris, Gene Ontology annotations

Any process in which the Golgi is maintained in a specific location within a cell and prevented from moving elsewhere.

Identifier: GO:0051684
Synonyms: maintenance of Golgi apparatus localization; maintenance of Golgi body localization
Parent terms: is a Golgi localization; is a maintenance of organelle location
Aspect: biological process
Evidence codes: IBA biological aspect of ancestor; IEA electronic annotation

Genes annotated directly (3):
- ARHGAP21 (Rho GTPase activating protein 21): involved in, IEA
- TBCCD1 (TBCC domain containing 1): involved in, IBA; IEA
- UVRAG (UV radiation resistance associated): involved in, IEA
